# positive regulation of small GTPase mediated signal transduction

Organism: Mus musculus
Source: Gene Ontology annotations
Aspect: biological process
Evidence codes: IDA direct assay; IEA electronic annotation; IGI genetic interaction; IMP mutant phenotype; ISO sequence orthology; ISS sequence or structural similarity

Any process that activates or increases the frequency, rate or extent of small GTPase mediated signal transduction.

Genes annotated directly (12):
- Itgav (integrin alpha V): involved in, IEA; ISO
- Wnt5a (WNT family member 5A): involved in, IDA (has input Rac1; occurs in dopaminergic neuron; part of non-canonical Wnt signaling pathway) PMID:23109420
- Sos2 (SOS Ras/Rho guanine nucleotide exchange factor 2): involved in, ISO
- Tgm2 (transglutaminase 2, C polypeptide): involved in, ISS
- Erbb2 (erb-b2 receptor tyrosine kinase 2): involved in, IEA
- Reln (reelin): acts upstream of or within, IDA PMID:15062102
- Bnip2 (BCL2/adenovirus E1B interacting protein 2): acts upstream of or within, IMP PMID:19244314
- Src (src proto-oncogene, non-receptor tyrosine kinase): involved in, IEA; ISO
- Cdon (cell adhesion associated, oncogene regulated): acts upstream of or within, IMP PMID:19244314
- Sos1 (SOS Ras/Rac guanine nucleotide exchange factor 1): involved in, ISO; IEA
- Adcyap1r1 (adenylate cyclase activating polypeptide 1 receptor 1): involved in, ISO
- Frmd7 (FERM domain containing 7): acts upstream of or within, IGI with Rac1 PMID:23967341

Further genes annotated to more specific terms (74):
- Abra (actin-binding Rho activating protein)
- Adgrg1 (adhesion G protein-coupled receptor G1)
- Agrn (agrin)
- Akap13 (A kinase anchor protein 13)
- Apoa1 (apolipoprotein A-I)
- Arhgef10 (Rho guanine nucleotide exchange factor 10)
- Arhgef15 (Rho guanine nucleotide exchange factor 15)
- Arhgef3 (Rho guanine nucleotide exchange factor 3)
- Arhgef5 (Rho guanine nucleotide exchange factor 5)
- Arrb1 (arrestin, beta 1)
- Auts2 (autism susceptibility candidate 2)
- Camk2d (calcium/calmodulin-dependent protein kinase II, delta)
- Ccl19 (C-C motif chemokine ligand 19)
- Ccr7 (C-C motif chemokine receptor 7)
- Cdkl5 (cyclin dependent kinase like 5)
- Col3a1 (collagen, type III, alpha 1)
- Crk (Crk proto-oncogene, adaptor protein)
- Crkl (Crk like proto-oncogene, adaptor protein)
- Csf1 (colony stimulating factor 1 (macrophage))
- Csnk1a1 (casein kinase 1, alpha 1)
- Dag1 (dystroglycan 1)
- Dgki (diacylglycerol kinase, iota)
- Dock2 (dedicator of cyto-kinesis 2)
- Dok7 (docking protein 7)
- Dynlt1b (dynein light chain Tctex-type 1B)
- Epo (erythropoietin)
- F11r (F11 receptor)
- F2r (coagulation factor II thrombin receptor)
- F2rl1 (F2R like trypsin receptor 1)
- Fermt2 (fermitin family member 2)
- Fgf10 (fibroblast growth factor 10)
- Fnta (farnesyltransferase, CAAX box, alpha)
- Fxr1 (FMR1 autosomal homolog 1)
- Gpr4 (G protein-coupled receptor 4)
- Gpr55 (G protein-coupled receptor 55)
- Hras (Hras proto-oncogene, GTPase)
- Igf1 (insulin-like growth factor 1)
- Itpkb (inositol 1,4,5-trisphosphate 3-kinase B)
- Kitl (kit ligand)
- Kras (Kras proto-oncogene, GTPase)
- Lama1 (laminin, alpha 1)
- Lpar1 (lysophosphatidic acid receptor 1)
- Lpar2 (lysophosphatidic acid receptor 2)
- Lrp4 (low density lipoprotein receptor-related protein 4)
- Map2k1 (mitogen-activated protein kinase kinase 1)
- Map4k4 (mitogen-activated protein kinase kinase kinase kinase 4)
- Mapre2 (microtubule-associated protein, RP/EB family, member 2)
- Mcf2l (mcf.2 transforming sequence-like)
- Mmd2 (monocyte to macrophage differentiation-associated 2)
- Musk (muscle, skeletal, receptor tyrosine kinase)
- Net1 (neuroepithelial cell transforming gene 1)
- Ngf (nerve growth factor)
- Ngfr (nerve growth factor receptor (TNFR superfamily, member 16))
- Notch1 (notch 1)
- Notch2 (notch 2)
- Nrg1 (neuregulin 1)
- Ntrk1 (neurotrophic tyrosine kinase, receptor, type 1)
- Pdgfrb (platelet derived growth factor receptor, beta polypeptide)
- Picalm (phosphatidylinositol binding clathrin assembly protein)
- Pik3cb (phosphatidylinositol-4,5-bisphosphate 3-kinase catalytic subunit beta)
- Pik3cg (phosphatidylinositol-4,5-bisphosphate 3-kinase catalytic subunit gamma)
- Plxnb1 (plexin B1)
- Prag1 (PEAK1 related kinase activating pseudokinase 1)
- Rasgef1a (RasGEF domain family, member 1A)
- Rasgrf1 (RAS protein-specific guanine nucleotide-releasing factor 1)
- Rasgrp1 (RAS guanyl releasing protein 1)
- Robo1 (roundabout guidance receptor 1)
- Rtn4 (reticulon 4)
- Rtn4r (reticulon 4 receptor)
- Sema4d (sema domain, immunoglobulin domain (Ig), transmembrane domain (TM) and short cytoplasmic domain, (semaphorin) 4D)
- Shoc2 (Shoc2, leucine rich repeat scaffold protein)
- Synpo2l (synaptopodin 2-like)
- Tns3 (tensin 3)
- Whr1 (winged helix repair factor 1)

Identifier: GO:0051057
Synonyms: positive regulation of small GTPase-mediated signal transduction; up regulation of small GTPase mediated signal transduction; up-regulation of small GTPase mediated signal transduction; upregulation of small GTPase mediated signal transduction
Parent terms: is a regulation of small GTPase mediated signal transduction; is a positive regulation of intracellular signal transduction
Regulates: positively regulates small GTPase-mediated signal transduction
Child terms with annotated genes: positive regulation of ARF protein signal transduction (2); positive regulation of Rac protein signal transduction (24); positive regulation of Rho protein signal transduction (31); positive regulation of Ras protein signal transduction (24)
